# maturation of LSU-rRNA from tricistronic rRNA transcript (SSU-rRNA, 5.8S rRNA, LSU-rRNA)

Organism: Mus musculus
Source: Gene Ontology annotations
Aspect: biological process
Evidence codes: IBA biological aspect of ancestor; IEA electronic annotation; IMP mutant phenotype; ISO sequence orthology; ISS sequence or structural similarity

Any process involved in the maturation of a precursor Large SubUnit (LSU) ribosomal RNA (rRNA) molecule into a mature LSU-rRNA molecule from the pre-rRNA molecule originally produced as a tricistronic rRNA transcript that contains the Small Subunit (SSU) rRNA, 5.8S rRNA, and Large Subunit (LSU) in that order from 5' to 3' along the primary transcript.

Genes annotated directly (5):
- Bop1 (block of proliferation 1): involved in, ISS; IBA; IEA; ISO
- Rpl35 (ribosomal protein L35): involved in, IEA; IBA
- Gtpbp4 (GTP binding protein 4): acts upstream of or within, IMP PMID:25190460
- Wdr12 (WD repeat domain 12): involved in, ISS; IBA; IEA; ISO
- Pes1 (pescadillo ribosomal biogenesis factor 1): acts upstream of or within, IMP PMID:25190460 | involved in, ISS; IBA; IEA; ISO

Genes annotated directly: involved in, IBA (16):
Ddx18 Ddx54 Ftsj3 Mak16 Nsa2 Pak1ip1 Ppan Rbm34 Rpf2 Rpl7 Rpl7l1 Rrp15 Tsr2 Urb1 Znhit3 Znhit6

Further genes annotated to more specific terms (3):
Nol9, Npm1, Rpl37

Identifier: GO:0000463
Parent terms: is a maturation of LSU-rRNA
Child terms with annotated genes: cleavage in ITS2 between 5.8S rRNA and LSU-rRNA of tricistronic rRNA transcript (SSU-rRNA, 5.8S rRNA, LSU-rRNA) (4)
